Organism: Homo sapiens
Source: Human Phenotype Ontology gene annotations

Genes with this phenotype in their diseases (12):
- COLEC10 (collectin subfamily member 10): 3MC syndrome (ORPHA:293843, very frequent)
- ROR2 (ROR family WNT receptor 2): autosomal recessive Robinow syndrome (OMIM:268310, 13/20)
- SMAD6 (SMAD family member 6): radioulnar synostosis, nonsyndromic, susceptibility to (OMIM:179300)
- TBX5 (T-box transcription factor 5): Holt-Oram syndrome (OMIM:142900, 5/5)
- IFITM5 (interferon induced transmembrane protein 5): osteogenesis imperfecta type 5 (OMIM:610967, 7/7)
- MASP1 (MBL associated serine protease 1): 3MC syndrome (ORPHA:293843, very frequent)
- MECOM (MDS1 and EVI1 complex locus): radioulnar synostosis with amegakaryocytic thrombocytopenia 2 (OMIM:616738)
- COLEC11 (collectin subfamily member 11): 3MC syndrome (ORPHA:293843, very frequent)
- HOXA11 (homeobox A11): radioulnar synostosis with amegakaryocytic thrombocytopenia 1 (OMIM:605432)
- DONSON (DNA replication fork stabilization factor DONSON): Meier-Gorlin syndrome 10 (OMIM:621528, 1/1)
- LMX1B (LIM homeobox transcription factor 1 beta): Nail-patella syndrome (ORPHA:2614, occasional)
- MET (MET proto-oncogene, receptor tyrosine kinase): arthrogryposis, distal, IIa 11 (OMIM:620019, 7/11)

Phenotype: Limited pronation/supination of forearm
A limitation of the ability to place the forearm in a position such that the palm faces anteriorly (supination) and to place the forearm in a position such that the palm faces posteriorly (pronation).
Identifier: HP:0006394
Parent terms: is a Limited elbow movement
